Organism: Macaca mulatta
Source: Gene Ontology annotations
Aspect: biological process
Evidence codes: IBA biological aspect of ancestor; IEA electronic annotation

Genes annotated directly (1):
- NEFH (neurofilament heavy chain): involved in, IBA; IEA

Genes annotated directly: involved in, IBA (16):
- OLIG3 (oligodendrocyte transcription factor 3)
- NEUROD4 (neuronal differentiation 4)
- NEUROD2 (neuronal differentiation 2)
- NEUROG1 (neurogenin 1)
- ATOH1 (atonal bHLH transcription factor 1)
- NEUROG3 (neurogenin 3)
- SLC25A46 (solute carrier family 25 member 46)
- BHLHE23 (basic helix-loop-helix family member e23)
- GPM6B (glycoprotein M6B)
- NEUROD6 (neuronal differentiation 6)
- NEUROG2 (neurogenin 2)
- OLIG2 (oligodendrocyte transcription factor 2)
- BHLHE22 (basic helix-loop-helix family member e22)
- NEUROD1 (neuronal differentiation 1)
- PLP1 (proteolipid protein 1)
- ATOH7 (atonal bHLH transcription factor 7)

Genes annotated directly: involved in, IEA (6):
CAMSAP2, GRM7, L1CAM, SVBP, VASH2, ZPR1

Further genes annotated to more specific terms (211):
SEMA4D, LHX1, PALLD, EPHA4, BRSK1, ACTB, CNTN2, EDNRA, DRAXIN, LAMA3, NRP2, NCAM2, APLP2, B4GALT6, AFG3L2, NRP1, PTK7, EPHA6, SMN1, KIFBP, MYCBP2, TAOK2, EFNA2, MAP1A, RTN4,
BDNF, BOC, ARK2C, TUBB3, SEMA3C, NTN1, TENM1, NFASC, NEXN, LOC705671, ARHGEF25, SEMA6B, NEO1, KALRN, BRSK2, ADAM17, LAMC2, EFNB1, UNC5D, A0A5F8A3D7, SEMA4C, ULK1, NPR2, EFNA1, ULK2,
SEMA3B, EDN2, COBL, NFIB, NOTCH1, SEMA3D, PTPRM, NTN3, CHL1, TRIO, WNT5A, SEMA5A, ISL2, ACTG1, NREP, ENAH, EFNB3, MEGF9, LAMC3, RIC1, EPHB3, SEMA6C, CXCL12, CDK5R2, EDN3,
GAP43, LAMB1, PTPRJ, SPAST, SEMA3A, SEMA4G, CYFIP1, RAC3, EFNA3, FOLR1, DSCAML1, ROBO1, BSG, PLXNA3, PTPRH, EMB, EPHA3, SMO, DCHS2, C11H12orf57, EPHA8, CELSR2, PLPPR4, SLIT3, ROBO2,
LAMB3, SEMA3G, SEMA6D, NRCAM, USP33, SEMA4F, ROBO3, CDK5, SLITRK6, SEMA6A, ACTBL2, SLITRK5, C9orf72, NELL2, B4GALT5, SEMA4B, LOC700393, CNTNAP1, PAFAH1B1, MEGF8, FAT4, ACTL8, EPHA5, APP, DCC,
TRIM46, SPG11, LAMA2, FLRT3, LAMB4, TENM3, UNC5C, SSNA1, SLIT1, TENM2, MAP1S, VANGL2, NTRK1, MYPN, LOC708538, SEMA7A, RAC1, CNTN1, KIF5C, CSPG5, UNC5A, ISL1, CHN1, DOCK7, SEMA4A,
RYK, EPHA7, LAMC1, ANK1, CSF1R, SCN11A, UNC5B, SEMA3E, OTX2, PRICKLE1, LGI1, EPHB6, PLXNA4, SEMA5B, SEMA3F, SZT2, DAG1, LMO4, APOD, EFNB2, PITPNA, ARHGAP35, ZDHHC17, NTN5, EPHB1,
CELSR3, NCAM1, CDK5R1, ECE1, EDN1, CRTAC1, STK11, NTN4, VEGFA, CNTN5, EPHB2, ROBO4, VASP, SLIT2, CYFIP2, DSCAM, NPTN, NTNG2, SLITRK2, PRKG1, TENM4, EFNA5, SLITRK3, FOXB1, PTPRO,
FZD3, LAMB2, EPHA10, ACTE1, EVL, RAB3A, MAP1B, IGSF9, SLITRK4, NPTX1, USP9X

GO term: axon development
The progression of an axon over time. Covers axonogenesis (de novo generation of an axon) and axon regeneration (regrowth), as well as processes pertaining to the progression of the axon over time (fasciculation and defasciculation).
Identifier: GO:0061564
Parent terms: is a neuron projection development
Child terms with annotated genes: axonogenesis (205); axonal fasciculation (9); axon regeneration (4)
